Organism: Danio rerio
Source: Alliance of Genome Resources disease annotations
Evidence codes: IEA electronic annotation

Associated genes (2):
- erbb3a (erb-b2 receptor tyrosine kinase 3a): implicated via orthology, IEA based on ERBB3 (Hsa)
- erbb3b (erb-b2 receptor tyrosine kinase 3b): implicated via orthology, IEA based on ERBB3 (Hsa)

Disease: neuronal intestinal dysplasia type A
An intestinal pseudo-obstruction that is characterized by congenital hypoplasia or aplasia of the sympathetic innervation of the intestine.
Identifier: DOID:0080679
Synonyms: NID A
Parent terms: is a intestinal pseudo-obstruction; is a Familial Visceral Neuropathy
